Organism: Mus musculus
Source: Gene Ontology annotations
Aspect: molecular function
Evidence codes: IBA biological aspect of ancestor; IEA electronic annotation; ISO sequence orthology; ISS sequence or structural similarity; NAS non-traceable author statement

Genes annotated directly (2):
- Blm (Bloom syndrome, RecQ like helicase): enables, ISS; IBA; ISO
- Wrn (Werner syndrome RecQ like helicase): enables, IBA; IEA; ISO

Genes annotated directly: enables, IBA (5):
Recql5 Recql Recql4 Smarcal1 Fancm

Complexes and other annotated entities (1):
- BTR double Holliday Junction dissolution complex: enables, NAS PMID:23543748

GO term: four-way junction helicase activity
Unwinding a DNA helix of DNA containing four-way junctions, including Holliday junctions, driven by ATP hydrolysis.
Identifier: GO:0009378
Synonyms: ATP-dependent four-way junction DNA helicase activity; ATP-dependent four-way junction helicase activity
Parent terms: is a DNA helicase activity
